Organism: Mus musculus
Source: MSigDB 2026.2.Mm, GO biological process

Members (17):
- Extl3 (exostosin-like glycosyltransferase 3)
- Reg3g (regenerating islet-derived 3 gamma)
- Reg3a (regenerating islet-derived 3 alpha)
- Tgfb2 (transforming growth factor, beta 2)
- Hes1 (hes family bHLH transcription factor 1)
- Ezh2 (enhancer of zeste 2 polycomb repressive complex 2 subunit)
- Trp63 (transformation related protein 63)
- Msx2 (msh homeobox 2)
- Dll1 (delta like canonical Notch ligand 1)
- Srsf6 (serine and arginine-rich splicing factor 6)
- Shoc2 (Shoc2, leucine rich repeat scaffold protein)
- Ovol2 (ovo like zinc finger 2)
- Gdf3 (growth differentiation factor 3)
- Notch1 (notch 1)
- Hoxa7 (homeobox A7)
- Krt15 (keratin 15)
- Hes5 (hes family bHLH transcription factor 5)

Gene set: GOBP_NEGATIVE_REGULATION_OF_EPIDERMIS_DEVELOPMENT
negative regulation of epidermis development
Exact source: GO:0045683
